Organism: Homo sapiens
Source: ChEA3 tissue library, muscle
Content: genes co-expressed with the factor in samples of this tissue

Co-expressed genes (300):
MYO9A, NFIA, TCF4, ELK4, ZFHX4, CHD9, LIFR, VPS13C, RALGAPA1, N4BP2L2, BRWD1, CRYBG3, BRD10, AKAP9, ASH1L, PREX2, LRP6, MED13, MORC3, SNRK, KMT2C, HOOK3, NCOA1, MKLN1, LNPEP,
KANSL1L, ZBTB20, PHC3, VPS8, MYCBP2, BLTP1, INO80D, PPP1R9A, ANKRD12, ZNF248, HELZ, ANKAR, CEP350, ANKRD36C, ZNF780B, TUT4, ABCA6, SENP6, UBN2, SYNE1, BICRAL, NCOA2, ATG2B, FZD4, LATS1,
MON2, VPS13D, PURA, SCAPER, CALCRL, ANKRD36, BAZ2B, BIRC6, ZNF264, TET2, ELF2, VPS13A, USP34, NHLRC2, ABCA10, LYVE1, ZBTB37, ATAD2B, DMXL1, MLH3, PECAM1, CEP85L, ZNF573, CNOT6L, ROCK2,
ANK2, MDM4, RNF19A, TMEM131L, GPATCH2L, DOP1A, SPG11, RICTOR, MGA, RIF1, APC, PTPRB, ZNF782, RP11-274B21.1, HERC1, KANSL1, USF3, WDR7, PCM1, ZNF407, PLXDC2, SETD2, CLASP1, TCP11L2, RAB11FIP1P1,
SMAD4, ARID1B, UBR2, HECTD4, ZNF594, SNX13, CENPC, ICE2, EPC1, ARHGAP10, FAT4, DYRK1A, DMD, ZNF236, MRC1, NBEAL1, MBNL1, DOCK4, STARD9, TDRD3, ZNF568, NR3C1, XIAP, DENND4C, SETBP1,
HIPK3, CDKAL1, ZNF280D, RP11-213G2.3, LRIG2, FBXW7, MAP3K2, MS4A6A, PDS5B, SPARCL1, ZFX, ABCC9, ABCA8, SCAF8, PIAS2, MBNL2, CD93, JAK2, MDN1, CSF1R, KMT2E, FGD4, RP11-1023L17.1, HCFC2, CPLANE1,
PHIP, PLEKHM3, SHE, ZNF507, ANGPT2, LYST, CDK13, SMG1P5, TOGARAM1, NR3C2, PTPN4, KAT6A, ANO6, NR2C2, DDX6, TENM1, ATP1B4, ZNF559, USP24, MED13L, IHO1, EBF1, SOX6, BRAF, ZBED6,
STAB1, ITPR2, TTBK2, YTHDC2, NKTR, ZNF721, HMBOX1, ADAM22, HYCC2, ZNF385D, TAS2R30, ARHGEF12, CACNA2D1, PIKFYVE, TAF1, RAPGEF5, TRIM13, RBMS3, ZNF808, ZC3H6, ATF7IP, UBR5, ELMO1, HECTD1, RC3H1,
GIGYF2, TTC21B, ARFGEF1, BCLAF3, PCDHGB8P, KLHL24, CYBB, NAA16, SPPL2A, ZDHHC21, RNF169, PPP6R3, AGO3, FNIP1, ZNF417, PCF11, MARCHF6, BMPR1A, SLC60A2, ZNF33A, AC096949.1, TMEM14EP, CACUL1, PRKG1, SMG1P1,
UTRN, PCMTD1, MRTFB, VWF, STAG1, PTPRM, ZNF514, ZNF652, RP11-176H8.1, SMARCA2, SENP7, ZNF577, DENND4A, BPTF, ANKHD1, CH17-472G23.4, ICA1L, ZNF91, ZNF460, NCOR1, GPR18, TSHZ2, FANCC, FRY, SCAF11,
ENPEP, C2CD5, PCNX1, PPM1L, ATRX, CARF, UBR1, ALMS1, CLK4, UBE3A, LRRC37A2, KCNRG, CD36, ANKRD36B, KMT5B, RSBN1L, NBEA, TRIP11, RALGAPA2, NAIP, ERBIN, ACOX1, RBSN, SPAG9, ZNF148,
GARRE1, CCDC66, PCDHGA8, ZNF510, TLN2, CARD8, PRKAA2, PIK3R1, CEP192, ZNF638, USP15, ZNF548, FAM135A, VCPIP1, ABCA5, SHROOM4, ESR1, SETX, DENND11, ZNF644, LCOR, INVS, TNRC6A, ANGPTL1, BDP1

Transcription factor: NFIB (nuclear factor I B)
